Set: PMC1501017__F2
Species: Homo sapiens
Database: Harmonizome dataset PFOCR Pathway Figure Associations 2023
Description: Different pathways involved in apoptosis (Pathway Figure Optical Character Recognition, )
Study: PMC1501017
Link: https://pfocr.wikipathways.org/figures/PMC1501017__F2.html
Set type: pathway

Genes (7):
APAF1, BID, CASP9, CASP3, BAX, FADD, CAD
